cetrorelix
Homo sapiens, Harmonizome dataset CTD Gene-Chemical Interactions

Link: http://ctdbase.org/detail.go?type=chem&acc=C062876
Set type: chemical
Association: gene-chemical associations by manual literature curation
Measurement: association by literature curation

Genes (16):
LHB, BCL2L1, STAT3, PRL, BCL2, CDKN1A, FAS, ABCB11, MAPK1, TP53, CASP9, BAX, FSHB, CASP3, MAPK3, RELA
